# Frontal cortical atrophy

Organism: Homo sapiens
Source: Human Phenotype Ontology gene annotations

Atrophy of the frontal cortex.

Genes with this phenotype in their diseases (13):
- PARS2 (prolyl-tRNA synthetase 2, mitochondrial): developmental and epileptic encephalopathy, 75 (OMIM:618437)
- VPS13A (vacuolar protein sorting 13 homolog A): Choreoacanthocytosis (ORPHA:2388, occasional)
- OPHN1 (oligophrenin 1): X-linked intellectual disability-cerebellar hypoplasia syndrome (ORPHA:137831, occasional)
- SPG11 (SPG11 vesicle trafficking associated, spatacsin): Autosomal recessive spastic paraplegia type 11 (ORPHA:2822, frequent)
- CYB5R3 (cytochrome b5 reductase 3): Autosomal recessive methemoglobinemia (ORPHA:621, occasional)
- VCP (valosin containing protein): inclusion body myopathy with Paget disease of bone and frontotemporal dementia type 1 (OMIM:167320)
- MEF2C (myocyte enhancer factor 2C): 5q14.3 microdeletion syndrome (ORPHA:228384, occasional)
- HIVEP2 (HIVEP zinc finger 2): intellectual developmental disorder, autosomal dominant 43 (OMIM:616977, 1/3)
- CYB5A (cytochrome b5 type A): Autosomal recessive methemoglobinemia (ORPHA:621, occasional)
- AHDC1 (AT-hook DNA binding motif containing 1): AHDC1-related intellectual disability - obstructive sleep apnea - mild dysmorphism syndrome (OMIM:615829, 1/1)
- POMT2 (protein O-mannosyltransferase 2): POMT2-related limb-girdle muscular dystrophy R14 (ORPHA:206559, occasional)
- GRIA3 (glutamate ionotropic receptor AMPA type subunit 3): syndromic X-linked intellectual disability 94 (OMIM:300699, 1/1)
- SCYL2 (SCY1 like pseudokinase 2): arthrogryposis multiplex congenita 4, neurogenic, with agenesis of the corpus callosum (OMIM:618766, 3/5)

Identifier: HP:0006913
Synonyms: Frontal cortex degeneration
Parent terms: is a Cerebral cortical atrophy
